Organism: Homo sapiens
Source: Enrichr library Jensen COMPARTMENTS
Set type: proteins located in a subcellular compartment
Resource: http://compartments.jensenlab.org/

Genes (95):
H3C3, H1-5, H2AC16, H2AC8, H2AC15, H1-10, H1-1, H4C13, H2AC6, H3C2, H1-3, H3C11, H4C15, H2BC14, H2AX, H2BC15, H1-8, H3C4, H2AC1, H2BC8, H2BC6, H2AZ2, H2AC20, H3C6, TNP1,
H2AC25, H2BC10, H4C1, H4C4, H4C16, H2BC13, KAT6A, H2BC12, H4C9, H2AB1, H3C7, H4C5, H1-4, H2BC21, H2AC18, H2BC7, MACROH2A2, H2AC12, H3C10, H2AC17, H3C1, TNP2, SLF1, H3-3B, H3-5,
H2AJ, H4C11, H2AB3, H3C8, H2BC9, H2BW1, H2AC4, H2AC13, H2BC11, MACROH2A1, H3-4, PRM2, H2BC3, H2BC4, H2BC18, H4C12, H2BC26, H3C15, H2BC17, H2AZ1, H4C8, H4C2, H1-0, H3-3A, H2AC14,
H2AC11, HP1BP3, H2AC21, H3C12, SHPRH, H4C14, H4C3, H2BW2, PRM1, H2BC5, IRF4, H2BC1, H4C6, PRM3, H1-2, H4C7, H1-6, CENPA, KAT6B, MPHOSPH8

Set: Nucleosome
